NONHSAG025979
Homo sapiens, miEAA, NPInter mature

microRNAs (2):
hsa-miR-328-3p, hsa-miR-34a-3p
